# FYPO:0010109

Organism: Schizosaccharomyces pombe
Source: PomBase single-locus phenotype annotations

Genes whose perturbation gives this phenotype (1):
- raf1 (CLRC ubiquitin ligase complex WD repeat subunit Raf1/Dos1): raf1delta (deletion, Chromatin immunoprecipitation experiment) PMID:41501458

Identifier: FYPO:0010109
